Organism: Bos taurus
Source: Gene Ontology annotations
Aspect: biological process
Evidence codes: IEA electronic annotation

Genes annotated directly (2):
- A0AAA9SJ06: involved in, IEA
- STAR (steroidogenic acute regulatory protein): involved in, IEA

Further genes annotated to more specific terms (19):
- CYP11B1 (cytochrome P450, subfamily XI B, polypeptide 1)
- HSD17B3 (hydroxysteroid 17-beta dehydrogenase 3)
- DHRS11 (dehydrogenase/reductase 11)
- F1MU47
- MED1 (mediator complex subunit 1)
- G3X6I9
- HSD17B12 (hydroxysteroid 17-beta dehydrogenase 12)
- HSD17B6 (hydroxysteroid 17-beta dehydrogenase 6)
- CYP11A1 (cytochrome P450 family 11 subfamily A member 1)
- CYP21A2 (cytochrome P450 family 21 subfamily A member 2)
- CYP19A1 (cytochrome P450 family 19 subfamily A member 1)
- LOC787628 (cytochrome P450 11B1, mitochondrial)
- SRD5A1 (steroid 5 alpha-reductase 1)
- SRD5A2 (steroid 5 alpha-reductase 2)
- HSD17B1 (hydroxysteroid 17-beta dehydrogenase 1)
- RDH8 (retinol dehydrogenase 8)
- HSD17B8 (hydroxysteroid 17-beta dehydrogenase 8)
- HSD17B7 (hydroxysteroid 17-beta dehydrogenase 7)
- CYP17A1 (cytochrome P450 family 17 subfamily A member 1)

GO term: steroid hormone biosynthetic process
The chemical reactions and pathways resulting in the formation of any steroid hormone, naturally occurring substances secreted by specialized cells that affects the metabolism or behavior of other cells possessing functional receptors for the hormone.
Identifier: GO:0120178
Parent terms: is a steroid biosynthetic process
Child terms with annotated genes: C21-steroid hormone biosynthetic process (4); androgen biosynthetic process (5); estrogen biosynthetic process (8); glucocorticoid biosynthetic process (8); mineralocorticoid biosynthetic process (3)
